Organism: Homo sapiens
Source: Harmonizome dataset GO Biological Process Annotations 2023
Set type: biological process
Association: gene-biological process associations from curated gene annotations
Measurement: association by literature curation

Genes (7):
BCAR1, NEDD9, MCU, EFS, DMTN, CASS4, WHAMM

Gene set: actin filament reorganization
A process that is carried out at the cellular level which results in dynamic structural changes to the arrangement of actin filaments. (Gene Ontology, GO_0090527)
Link: http://amigo.geneontology.org/amigo/term/GO_0090527
